# negative regulation of lysosomal protein catabolic process (GO:1905166)

Organism: Mus musculus
Source: miEAA, GO Annotations indirect mature

microRNAs (8):
mmu-miR-15a-5p, mmu-miR-200b-3p, mmu-miR-200c-3p, mmu-miR-335-3p, mmu-miR-34b-5p, mmu-miR-369-3p, mmu-miR-429-3p, mmu-miR-7b-5p
